# striated muscle atrophy

Organism: Bos taurus
Source: Gene Ontology annotations
Aspect: biological process
Evidence codes: IEA electronic annotation; ISS sequence or structural similarity

A process, occurring in striated muscle, that is characterized by a decrease in protein content, fiber diameter, force production and fatigue resistance in response to different conditions such as starvation, aging and disuse.

Genes annotated directly (2):
- GSN (gelsolin): involved in, IEA
- MYOG (myogenin): involved in, ISS; IEA

Further genes annotated to more specific terms (3):
ACTN3, CFLAR, ASB2

Identifier: GO:0014891
Parent terms: is a striated muscle adaptation; is a muscle atrophy
Child terms with annotated genes: skeletal muscle atrophy (3)
